NR5A1 human tf ARCHS4 coexpression
Homo sapiens, Enrichr library ARCHS4 TFs Coexp

Set type: genes whose expression correlates most with the named gene across public RNA-seq samples
Resource: http://amp.pharm.mssm.edu/archs4

Genes (299):
MATN3, LRRC3, ERBB3, FOXP4, BPIFB2, TMEM198, CX3CL1, PABPC1L, HS6ST1, RNF43, SLC47A1, ETFB, RELN, SOAT2, RP11-429A20.2, SPRED2, PHKA2, IPO4, SLC26A1, LAMA5, RP11-146E13.5, AGMAT, AL513122.1, RP11-1109M24.13, SERPINF2,
RRBP1, AC009133.22, ITPKA, PPP6R2, DCAF11, TRIB3, PCYT2, GDPD5, SP5, P4HB, SERPINA5, NR0B2, BP-2171C21.2, STAU1, SMPD4, SERPINA11, PROC, ANGPTL8, ATRN, CCM2L, PLXNB1, DQX1, NKD1, TP53INP2, CPN1,
SNX5, HNF4A, RP11-1212A22.1, MST1, GAL3ST2, SMLR1, F2, NOMO1, DRD5P2, CCDC183, LSS, SLC22A31, ABCG5, YBX1P4, FOXA3, OSBPL2, PLA2G12AP1, FTCD, ASGR2, ITIH3, RPS6KA3, FGFR3, SLC39A14, F5, SMARCA1,
CRLF1, TRIM15, SLC6A11, SPIC, DNM1P34, SLC12A4, CTC-360G5.8, PLCXD1, ARFGAP1, CFI, C2orf72, AC005077.14, SLC9A3P3, HPN, F10, PLCG1, TMEM94, FBXO2, MBNL3, COL27A1, GPC3, PTPRH, ITGA1, PYCR1, APOA2,
TBC1D8, CACNA2D4, TRAV2, TAB3, TGFBR2, SERPINA3, ODAM, FBXL21P, SELENOP, ACSL4, PCSK6, C3, SERPINA1, GTSF1L, COASY, TMEM123, CHDH, GPT2, KHNYN, SERPINF1, SNTB1, NPC1L1, ENTPD6, IGF2, SLC2A9,
RHBG, ZNF512B, CD5L, SLC26A6, SLC16A3, GDF15, ALB, FGL1, KLB, ATP7B, TMEM181, CUL7, RP11-958N24.1, SLC38A3, RTKN, DHRS2, PRODH2, EML4, ATXN2L, RP11-368M16.6, VIL1, SERPIND1, IL34, NOP9, GMDS,
SEMA4G, APOH, RP11-12A20.6, OBSL1, ASGR1, RHOB, ETV4, ARID3A, HDLBP, PKD1P5, IGSF1, C1QB, EPO, SEMA3B, SLC13A5, CHRD, GPRC5C, MLXIPL, ITIH2, FKBP10, C4B_2, RAB11FIP3, ABCC6P1, AMBP, DHCR24,
NOMO2, DGKK, TRIM50, PDIA4, SSUH2, PTK7, HYAL1, A2M, GLUD1, COL9A3, SEPTIN9, BAG6, FABP1, FARP1, ISM2, EHBP1, PEG3, VWCE, PIGZ, PAH, H1-0, RP11-903H12.5, SSTR5, MOGS, SLC17A2,
BP-21264C1.1, SERPINA7, PCSK9, FGFR4, ADGRG6, SLC39A4, FREM1, FRAS1, ABCC2, CAMSAP3, G6PC1, SSC4D, ZNF511-PRAP1, RP11-402P6.13, MTSS2, MYRF, NEU4, MMP15, EPS8L3, PIPOX, EFNA2, SNORC, FOXQ1, TF, ACSS3,
LA16C-60H5.7, ASXL1, CYP2D8P, ACSL3, UGT2B10, AHCY, XXBAC-BPG541D20.6, C20orf204, PITPNM3, SLC23A2, BCL2L1, PCK2, AHSG, XXBAC-BCX360G3.2, RFNG, HNMT, C2, SCARB1, POR, AGT, ABCC6, TM9SF4, NOS3, NPIPB7, BCAM,
APOM, HLF, ADH6, PAQR9, RAB17, ACIN1, MST1P2, EPOP, AXIN2, C4A, TGFBR3, MAN1A1, STAB2, NID1, TJP2, CARD10, ENTPD2, RP11-496I2.5, ALDH4A1, PRAG1, LGR5, EPS8L2, CP, XXBAC-BPG554J19.2, SEC23A,
SLC5A9, LRP5, KAAG1, FBXO31, AJUBA, CYP2W1, ASPSCR1, ELP1, AGFG2, IGFBP1, CHPF, SLC39A7, GAA, APOB, ENPP3, RP11-404G16.2, SLC17A9, MYO7A, SERPINA6, GJB1, NOTUM, F11, C5, RP11-823P9.3
